microRNA set: regulation of establishment of planar polarity (GO:0090175)
Species: Homo sapiens
Database: miEAA, GO Annotations indirect mature

microRNAs (61):
hsa-miR-10a-5p hsa-miR-10b-5p hsa-miR-1233-5p hsa-miR-1236-3p hsa-miR-1296-3p hsa-miR-1305 hsa-miR-1913 hsa-miR-208a-5p hsa-miR-208b-5p hsa-miR-221-3p hsa-miR-222-3p hsa-miR-2682-3p hsa-miR-29a-3p hsa-miR-3144-5p hsa-miR-3189-5p hsa-miR-324-3p hsa-miR-335-3p hsa-miR-3649 hsa-miR-4300 hsa-miR-4323 hsa-miR-4482-3p hsa-miR-4700-3p hsa-miR-4727-3p hsa-miR-4758-3p hsa-miR-4768-5p
hsa-miR-486-5p hsa-miR-492 hsa-miR-504-5p hsa-miR-5193 hsa-miR-552-5p hsa-miR-5591-5p hsa-miR-5699-5p hsa-miR-574-5p hsa-miR-6090 hsa-miR-617 hsa-miR-6504-3p hsa-miR-6505-3p hsa-miR-6515-3p hsa-miR-660-3p hsa-miR-6726-5p hsa-miR-6778-5p hsa-miR-6781-3p hsa-miR-6791-3p hsa-miR-6809-3p hsa-miR-6817-3p hsa-miR-6819-3p hsa-miR-6826-5p hsa-miR-6827-5p hsa-miR-6829-3p hsa-miR-6833-3p
hsa-miR-6849-3p hsa-miR-6873-3p hsa-miR-6877-3p hsa-miR-7110-3p hsa-miR-7151-3p hsa-miR-759 hsa-miR-891b hsa-miR-892c-3p hsa-miR-892c-5p hsa-miR-9-3p hsa-miR-920
